CES4A
Homo sapiens, miEAA, miRTarBase mature

microRNAs (9):
hsa-miR-1324, hsa-miR-1972, hsa-miR-4269, hsa-miR-6715b-5p, hsa-miR-4524b-3p, hsa-miR-4673, hsa-miR-6870-3p, hsa-miR-8066, hsa-miR-4645-5p
